Transcription factor: ZNF208 (zinc finger protein 208)
Species: Homo sapiens
Database: ChEA3 tissue library, prostate
Content: genes co-expressed with the factor in samples of this tissue

Co-expressed genes (300):
MORN3, LRRC74B, NUGGC, TMEM213, USHBP1, MEFV, CRX, SHE, AC156455.2, RP11-44F14.1, TCEANC2, ZNF101, NANOG, IDO2, ZC3H12D, TRIM73, RP11-2I17.1, NMNAT1, CTB-167G5.6, LRRD1, TMEM266, RP11-586D19.1, CTCFL, SLC52A1, LLNLF-187D8.1,
RASGRP4, C12orf60, MYO15A, CFAP221, ATCAY, AL365202.1, IL12RB1, FCRL2, GSDMA, ALG14, CD3G, RP11-74M13.4, LIN28A, SLC24A4, MRPS17P1, ZNF383, ZNF713, PINLYP, KIF6, CA14, CSF2RA, TNIP3, SLC7A14, RP11-454F8.2, ATP1A4,
TMEM105, INPP5B, TTC16, PGBD4, SLC2A14, IZUMO1, ABCB5, ARL11, CROCCP3, ZBTB8A, AC008132.13, CCDC157, RP11-680E19.1, OPRM1, OTUD6A, PGAM1P5, VWA5B1, RP11-111M22.2, TNFRSF9, DNAAF4, AK7, ACTG1P9, GLRA3, ZBTB8B, ZIM3,
TPRXL, AC010886.2, TMEM78, CTC-281F24.3, RP11-229P13.2, RP11-58E21.1, XKR4, KCNA7, TLCD3B, SLC1A6, TNFSF14, CHST6, C5AR2, P2RX5-TAX1BP3, RP5-859M6.1, NR5A2, TTC34, RHD, CTC-539A10.7, DRAXIN, ZNF843, PCBP3, RP5-994D16.11, MPP4, CORIN,
CIMIP5, SCN1A, ZNF527, SLC9B1, CACNG8, KLRG1, SLC28A2, FBXO24, ZNF835, ASPA, ZNF396, SLC4A8, PKD1L2, RP11-730A19.5, DRC8, ANKRD45, IKZF3, CFAP97D1, RP11-153I24.5, CA5A, PKD2L2, CRPPA, OPRD1, ZNF250, TRIM72,
NPAP1, TMEM236, FUT1, CNR2, NOS1, HCAR1, CD209, AC012454.4, ZNF347, UPB1, CTD-2311M21.2, TSLIG3C, SAG, ZNF490, EFCAB11, RP11-1348G14.1, CYP3A43, TERB2, GRM6, PGA3, AC000367.1, DNAAF1, AJAP1, PRDM14, HMGB3P9,
RPH3A, GPR83, INKA2, CTD-2245F17.3, RBM22P2, CCDC30, FGGY, CCDC171, MAP3K15, DUSP19, BCL2L14, SPATA17, SPMIP5, ZNF660, FOXL2NB, RP5-1000K24.2, GEMIN6, P2RX7, RP5-1063M23.3, ZFP42, FRRS1L, ZNF774, SCIMP, SLC25A53, NIBAN3,
SLC2A3P2, EFCAB5, EVI5, KRT18P57, ART4, C2orf81, ZNF611, GABPB2, TMEM116, IMPG2, NLRP12, ZNF674, LRRC2, TCEANC, RPL21P135, DNAI4, ZNF716, CA6, IRGM, DOCK8-AS1, F2RL3, WDR31, NPAP1P2, SLIRP-OT1, RP11-182I10.2,
ZNF556, FCRL3, ATP1B4, TMPRSS11B, SHISAL2A, FPGT-TNNI3K, CASP10, SCRG1, CHRM5, TMPRSS12, ZNF225, DPYD, A1BG, RP11-286N22.8, METTL6, DNAH10OS, SYCP1, ACSBG1, AC007326.1, B3GALT1, BNIP3P37, RPL5P4, BHMT, RNF125, EIF2S2P5,
SLC13A4, RP11-15G8.1, AARD, IYD, FUT9, IARS2P1, NANOGP1, RP11-644F5.10, CCDC27, CCR4, PYHIN1, LAX1, APOC1P1, SIGLEC10, AP4S1, RP3-476K8.4, FAM106A, PRDM5, SPN, OLA1P3, RP11-346I3.2, C2orf92, RNPC3, DISP2, RP11-124D2.7,
MAS1, WWOX, ZNF568, CFAP92, TRMT9B, WHAMMP3, ZNF555, ZNF284, RAD51D, SCN3B, CYP27C1, DLEU1, RP11-483G21.3, HTR3B, TSPAN10, METTL21EP, TCF23, ABRAXAS1, GVQW1, WBP2NL, RP11-201O14.1, SLC47A1, CACNA1A, PRDM7, ESR2,
FFAR2, LLNLF-173C4.1, SLC5A9, RP11-386I23.1, ZNF570, AMY1A, RP11-484L7.1, RP11-77H9.1, GJD4, TMC2, GALR1, CDH6, RGR, LINC00933, ELMOD1, RP11-182I10.1, HSD3BP5, MYBPC3, GBP5, RP11-382D8.5, PAAF1, ZNF283, RP11-275F13.3, FBXO48, IGFL4
